Cervus nippon hortulorum: curated Gene Ontology annotations
Source: UniProt-GOA
Evidence codes: ISS sequence or structural similarity

mitochondrial inner membrane (cellular component, GO:0005743)
- MT-CYB (Cytochrome b): located in, ISS
